Organism: Drosophila melanogaster
Source: Alliance of Genome Resources curated wild-type expression

Genes expressed here (1):
- mbl (muscleblind): (larval stage, immunohistochemistry) PMID:9334280

Further genes annotated to more specific terms (4):
boss, Jra, ro, sev

Structure: early ommatidial precursor cluster
An ommatidial precursor cluster containing five photoreceptor precursor cells (R2-5 and R8) and 1-2 mystery cells. The definitive five-cell ommatidial precluster is formed when these mystery cells are expelled from this structure and join the surrounding undifferentiated epithelium.
Identifier: FBbt:00007144
Parent terms: is a ommatidial precursor cluster
Child terms with annotated genes: mystery cell (4)
